Organism: Saccharomyces cerevisiae S288C
Source: Gene Ontology annotations
Aspect: biological process
Evidence codes: IBA biological aspect of ancestor; IDA direct assay; IEA electronic annotation; IGI genetic interaction; IMP mutant phenotype

Genes annotated directly (46):
- SIR2 (NAD-dependent histone deacetylase SIR2): involved in, IMP PMID:11950950; IMP PMID:3297920; IEA
- NUP133 (Nup133p): involved in, IDA PMID:21818277
- RIF1 (DNA-binding protein RIF1): involved in, IMP PMID:1577274
- ORC3 (origin recognition complex subunit 3): involved in, IDA PMID:12897051
- YKU70 (ATP-dependent DNA helicase YKU70): involved in, IGI with SIR1 PMID:18791224; IMP PMID:18791224
- ORC5 (origin recognition complex subunit 5): involved in, IDA PMID:12897051
- MCM10 (Mcm10p): involved in, IMP PMID:16085704; IMP PMID:16328881
- ORC1 (origin recognition complex subunit 1): involved in, IDA PMID:12897051; IDA PMID:16581798; IGI with SIR1 PMID:16581798
- SIR1 (Sir1p): involved in, IDA PMID:12897051; IMP PMID:3297920
- DIA2 (DNA-binding SCF ubiquitin ligase subunit DIA2): involved in, IDA PMID:22844255; IMP PMID:22844255
- SET1 (histone methyltransferase SET1): involved in, IMP PMID:9398665
- RAP1 (DNA-binding transcription factor RAP1): involved in, IGI with SIR3 PMID:7958893
- NUP84 (Nup84p): involved in, IDA PMID:21818277
- SIR4 (chromatin-silencing protein SIR4): involved in, IGI with YKU70 PMID:22654676; IMP PMID:22654676; IMP PMID:26587833; IMP PMID:3297920
- NUP60 (FG-nucleoporin NUP60): involved in, IMP PMID:21818277
- SPT23 (Spt23p): involved in, IGI with SUM1 PMID:11063674; IEA
- ABF1 (DNA-binding protein ABF1): involved in, IMP PMID:16908533; IMP PMID:8582634
- SPT10 (Spt10p): involved in, IGI with SIR1 PMID:21057056
- CDC34 (SCF E2 ubiquitin-protein ligase catalytic subunit CDC34): involved in, IDA PMID:22844255
- FUN30 (DNA-dependent ATPase FUN30): involved in, IMP PMID:19956593
- MCM7 (DNA replication licensing factor MCM7): involved in, IMP PMID:19064704
- MGA2 (Mga2p): involved in, IGI with SIR1 PMID:11063674; IGI with SUM1 PMID:11063674; IEA
- SKP1 (SCF ubiquitin ligase subunit SKP1): involved in, IDA PMID:22844255
- SUM1 (Sum1p): involved in, IGI with NAT1 PMID:16077008; IMP PMID:16077008
- MCM3 (MCM DNA helicase complex subunit MCM3): involved in, IMP PMID:19064704
- ASF2 (Asf2p): involved in, IMP PMID:9290207
- SIR3 (chromatin-silencing protein SIR3): involved in, IGI with SIR1 PMID:16581798; IMP PMID:16581798; IMP PMID:3297920
- NUP2 (nucleoporin NUP2): involved in, IMP PMID:21818277
- ESC2 (Esc2p): involved in, IMP PMID:11090616
- MSH2 (mismatch repair ATPase MSH2): involved in, IGI with POL30 PMID:16157874
- SCP160 (Scp160p): involved in, IMP PMID:16632467
- ORC4 (origin recognition complex subunit 4): involved in, IDA PMID:12897051
- HRT1 (SCF ubiquitin ligase complex subunit HRT1): involved in, IDA PMID:22844255
- POL30 (proliferating cell nuclear antigen): involved in, IGI with SGD:S000028492 PMID:10545450; IMP PMID:16157874
- CDC53 (cullin CDC53): involved in, IDA PMID:22844255
- ASF1 (nucleosome assembly factor ASF1): involved in, IGI with RLF2 PMID:15840725
- HST1 (histone deacetylase HST1): involved in, IGI with SIR2 PMID:11313477; IGI with SUM1 PMID:11313477; IMP PMID:11313477; IGI with SIR2, SUM1 PMID:27185881; 1 more
- NAM7 (ATP-dependent RNA helicase NAM7): involved in, IGI with POL30 PMID:16157874
- ORC6 (origin recognition complex subunit 6): involved in, IDA PMID:12897051
- MRC1 (chromatin-modulating protein MRC1): involved in, IMP PMID:11331602
- SPT21 (Spt21p): involved in, IGI with SIR1 PMID:21057056; IBA
- HTZ1 (histone H2AZ): involved in, IGI with SIR1 PMID:11090616
- SAS2 (histone acetyltransferase): involved in, IMP PMID:27655944
- YCS4 (condensin subunit YCS4): involved in, IMP PMID:11854418
- SAS3 (histone acetyltransferase): involved in, IMP PMID:11731479
- ORC2 (origin recognition complex subunit 2): involved in, IDA PMID:12897051

Complexes and other annotated entities (1):
- SCF-Dia2 ubiquitin ligase complex: involved in, IDA PMID:22844255

GO term: silent mating-type cassette heterochromatin formation
Repression of transcription at silent mating-type loci by alteration of the structure of chromatin.
Identifier: GO:0030466
Synonyms: chromatin silencing at silent mating-type cassette; heterochromatic silencing at silent mating-type cassette; silent mating type cassette region heterochromatin formation; silent mating-type cassette chromatin silencing; silent mating-type cassette heterochromatin assembly; silent-mating type cassette region heterochromatin formation
Parent terms: is a constitutive heterochromatin formation
